Disease: developmental and epileptic encephalopathy 18
Species: Danio rerio
Database: Alliance of Genome Resources disease annotations
Description: A developmental and epileptic encephalopathy characterized by absence of developmental milestones, dysmorphic facial features, refractory seizures, and thick corpus callosum and persistent cavum septum pellucidum on brain imaging and that has material basis in homozygous or compound heterozygous mutation in the SZT2 gene on chromosome 1p34.
Identifier: DOID:0080413
Synonyms: DEE18; early infantile epileptic encephalopathy 18; EIEE18; SZT2-RELATED CONDITION; SZT2-RELATED DISORDERS
Parent terms: is a early infantile epileptic encephalopathy; is a autosomal recessive disease; is a developmental and epileptic encephalopathy
Evidence codes: IEA electronic annotation

Associated genes (1):
- szt2 (SZT2 subunit of KICSTOR complex): implicated via orthology, IEA based on SZT2 (Hsa)
